ribosomes
Homo sapiens, Harmonizome dataset GeneRIF Biological Term Annotations

Set type: biological term
Association: gene-biological term associations from literature-supported statements describing functions of genes
Measurement: association by literature curation

Genes (41):
- ABCE1 (ATP binding cassette subfamily E member 1)
- ADAR (adenosine deaminase RNA specific)
- AUH (AU RNA binding methylglutaconyl-CoA hydratase)
- BIRC3 (baculoviral IAP repeat containing 3)
- BYSL (bystin like)
- CALM1 (calmodulin 1)
- EEF1A1 (eukaryotic translation elongation factor 1 alpha 1)
- EIF3A (eukaryotic translation initiation factor 3 subunit A)
- EIF4G1 (eukaryotic translation initiation factor 4 gamma 1)
- EIF4G2 (eukaryotic translation initiation factor 4 gamma 2)
- EIF6 (eukaryotic translation initiation factor 6)
- ETF1 (eukaryotic translation termination factor 1)
- HBS1L (HBS1 like translational GTPase)
- KIF11 (kinesin family member 11)
- LARP1 (La ribonucleoprotein 1, translational regulator)
- MTOR (mechanistic target of rapamycin kinase)
- MTRFR (mitochondrial translation release factor in rescue)
- MYBBP1A (MYB binding protein 1a)
- NAT1 (N-acetyltransferase 1)
- NF1 (neurofibromin 1)
- NFE2L2 (NFE2 like bZIP transcription factor 2)
- PARN (poly(A)-specific ribonuclease)
- PELO (pelota mRNA surveillance and ribosome rescue factor)
- POLRMT (RNA polymerase mitochondrial)
- PRKCB (protein kinase C beta)
- RARS1 (arginyl-tRNA synthetase 1)
- RPL12 (ribosomal protein L12)
- RPL13A (ribosomal protein L13a)
- RPLP1 (ribosomal protein lateral stalk subunit P1)
- RPLP2 (ribosomal protein lateral stalk subunit P2)
- RPS29 (ribosomal protein S29)
- SECISBP2 (SECIS binding protein 2)
- SOD1 (superoxide dismutase 1)
- SRSF3 (serine and arginine rich splicing factor 3)
- SSB (small RNA binding exonuclease protection factor La)
- STAU1 (staufen double-stranded RNA binding protein 1)
- TEK (TEK receptor tyrosine kinase)
- TIA1 (TIA1 cytotoxic granule associated RNA binding protein)
- TP53 (tumor protein p53)
- TRAP1 (TNF receptor associated protein 1)
- UPF1 (UPF1 RNA helicase and ATPase)
